Set: 3-O-Sulfogalactosylceramide (d18:1/26:1(17Z))
Species: Homo sapiens
Database: Harmonizome dataset HMDB Metabolites of Enzymes
Link: http://www.hmdb.ca/metabolites/HMDB12319
Set type: metabolite
Association: protein-metabolite associations by manual literature curation
Measurement: association by literature curation

Genes (60):
- A4GALT (alpha 1,4-galactosyltransferase (P1PK blood group))
- ABCA7 (ATP binding cassette subfamily A member 7)
- ACER1 (alkaline ceramidase 1)
- ACER2 (alkaline ceramidase 2)
- ASAH1 (N-acylsphingosine amidohydrolase 1)
- ASAH2 (N-acylsphingosine amidohydrolase 2)
- ASAH2B (N-acylsphingosine amidohydrolase 2B)
- B3GALT5 (beta-1,3-galactosyltransferase 5)
- B3GNT5 (UDP-GlcNAc:betaGal beta-1,3-N-acetylglucosaminyltransferase 5)
- B4GALT6 (beta-1,4-galactosyltransferase 6)
- CD1A (CD1a molecule)
- CD1B (CD1b molecule)
- CD1C (CD1c molecule)
- CD1D (CD1d molecule)
- CD1E (CD1e molecule)
- CERS1 (ceramide synthase 1)
- CERS5 (ceramide synthase 5)
- CERT1 (ceramide transporter 1)
- CPTP (ceramide-1-phosphate transfer protein)
- ENPP7 (ectonucleotide pyrophosphatase/phosphodiesterase 7)
- GAL3ST1 (galactose-3-O-sulfotransferase 1)
- GALC (galactosylceramidase)
- GBA1 (glucosylceramidase beta 1)
- GBA2 (glucosylceramidase beta 2)
- GBGT1 (globoside alpha-1,3-N-acetylgalactosaminyltransferase 1 (FORS blood group))
- GLTP (glycolipid transfer protein)
- GLTPD2 (glycolipid transfer protein domain containing 2)
- GM2A (ganglioside GM2 activator)
- GPAA1 (glycosylphosphatidylinositol anchor attachment 1)
- KLRB1 (killer cell lectin like receptor B1)
- LBP (lipopolysaccharide binding protein)
- NPC2 (NPC intracellular cholesterol transporter 2)
- PIGA (phosphatidylinositol glycan anchor biosynthesis class A)
- PIGB (phosphatidylinositol glycan anchor biosynthesis class B)
- PIGC (phosphatidylinositol glycan anchor biosynthesis class C)
- PIGF (phosphatidylinositol glycan anchor biosynthesis class F)
- PIGG (phosphatidylinositol glycan anchor biosynthesis class G (EMM blood group))
- PIGH (phosphatidylinositol glycan anchor biosynthesis class H)
- PIGK (phosphatidylinositol glycan anchor biosynthesis class K)
- PIGL (phosphatidylinositol glycan anchor biosynthesis class L)
- PIGM (phosphatidylinositol glycan anchor biosynthesis class M)
- PIGN (phosphatidylinositol glycan anchor biosynthesis class N)
- PIGO (phosphatidylinositol glycan anchor biosynthesis class O)
- PIGP (phosphatidylinositol glycan anchor biosynthesis class P)
- PIGQ (phosphatidylinositol glycan anchor biosynthesis class Q)
- PIGS (phosphatidylinositol glycan anchor biosynthesis class S)
- PIGT (phosphatidylinositol glycan anchor biosynthesis class T)
- PIGU (phosphatidylinositol glycan anchor biosynthesis class U)
- PIGV (phosphatidylinositol glycan anchor biosynthesis class V)
- PIGW (phosphatidylinositol glycan anchor biosynthesis class W)
- PIGX (phosphatidylinositol glycan anchor biosynthesis class X)
- PIGY (phosphatidylinositol glycan anchor biosynthesis class Y)
- PIGZ (phosphatidylinositol glycan anchor biosynthesis class Z (Gwada blood group))
- PLEKHA8 (pleckstrin homology domain containing A8)
- PLEKHA8P1 (pleckstrin homology domain containing A8 pseudogene 1)
- SMPD1 (sphingomyelin phosphodiesterase 1)
- SMPD2 (sphingomyelin phosphodiesterase 2)
- SMPD3 (sphingomyelin phosphodiesterase 3)
- SMPD4 (sphingomyelin phosphodiesterase 4)
- UGCG (UDP-glucose ceramide glucosyltransferase)
